GO term: extrinsic component of mitochondrial inner membrane
Species: Sus scrofa
Database: Gene Ontology annotations
Description: The component of mitochondrial inner membrane consisting of gene products and protein complexes that are loosely bound to one of its surfaces, but not integrated into the hydrophobic region.
Identifier: GO:0031314
Parent terms: is a extrinsic component of organelle membrane; part of mitochondrial inner membrane
Aspect: cellular component
Evidence codes: IEA electronic annotation

Genes annotated directly (3):
- COQ6 (coenzyme Q6, monooxygenase): is active in, IEA | located in, IEA
- COQ2 (coenzyme Q2, polyprenyltransferase): is active in, IEA
- COQ8A (coenzyme Q8A): is active in, IEA

Genes annotated directly: located in, IEA (4):
- COQ3 (coenzyme Q3, methyltransferase)
- COQ4 (coenzyme Q4)
- COQ5 (coenzyme Q5, methyltransferase)
- COQ7 (coenzyme Q7, hydroxylase)
